Set: PK-1
Species: Homo sapiens
Database: Enrichr library DepMap CRISPR GeneDependency CellLines 2023
Set type: genes whose CRISPR knockout reduces the fitness of a cancer cell line
Resource: https://depmap.org/

Genes (402):
AARS2, ACR, ACTR1B, ADAT2, ADAT3, ADRM1, ADSS2, AIFM1, AKIRIN1, ALDOC, ANKRD11, ANKRD49, APH1A, ARHGEF5, ARHGEF7, ARID2, ARPC2, ASCC3, ASH2L, ASPM, ATIC, ATP23, ATP2B1, ATXN10, AVPR1A,
B3GAT3, BAP1, BET1, BIRC6, BMF, BRI3, C17orf58, C9orf78, CA5A, CAD, CAMLG, CAPRIN1, CASC3, CCDC12, CCDC22, CCDC88B, CCNC, CDC25B, CDCA3, CDK6, CEACAM6, CENPP, CEP131, CEP43, CEP55,
CEP85, CEPT1, CIAO2A, CIRSR, CIT, CKAP2L, CLK2, CMIP, CNOT2, CNOT7, CNOT9, COA5, COASY, COG7, COMMD3, COMMD8, COX5B, COX6C, COXFA4, CTC1, CTDNEP1, CTRB2, CUL2, CXCL2, CYB5B,
CYC1, DAXX, DCTN1, DHODH, DHX29, DLST, DNAJA1, DNLZ, DOCK5, DOLK, DOLPP1, DPH1, DPY30, DRAP1, DROSHA, DUXA, E2F1, EDC4, EDF1, EFR3A, EGFR, EHMT2, EIF3K, EIF3L, EIF4E2,
EIF4H, EIF5B, EIPR1, ENO1, ENSA, EPC2, EPOP, ERBB2, ERBB3, EXOC2, EXOC4, EXT1, F3, FAF2, FAM222B, FAM229A, FIGNL1, FIRRM, FIS1, FLII, FOSL1, FOXK1, FOXM1, FPGS, GART,
GCN1, GET1, GET4, GIGYF2, GLTP, GMNN, GOLGA8N, GPAT2, GRHL2, GTF3C6, GZMH, H2AC8, HBS1L, HEMK2, HEXIM1, HK2, HMGN1, HNRNPA1, HORMAD1, HPCAL4, HSPA14, ICE2, IDH3A, IGF1R, IGLON5,
ILK, IMMT, IMPDH2, INHBE, INTS10, IPPK, IRF2, ITGAV, JUNB, KCNK7, KDM8, KIF14, KIF22, KIFBP, KLF5, KLHDC8A, KMT2D, KPNA2, KRAS, KRTAP19-3, KRTAP4-9, KRTAP9-6, LAMTOR4, LEMD2, LENG8,
LIAS, LSM12, LSM14A, MAEA, MAP1LC3B, MARCHF5, MARCHF9, MATR3, MBTD1, MCMBP, MED10, MED19, MED23, MED24, METTL1, MICALL1, MIOS, MIX23, MPHOSPH8, MRPL14, MRPL16, MRPS18B, MRPS35, MT2A, MTCH2,
MTHFD1, MUS81, MYBL2, MYG1, MZT2A, NAA40, NCKAP1, NDE1, NFATC2IP, NFE2L3, NFKBIE, NFYA, NPEPPS, NR2C2AP, NRDC, NSMCE1, NSMCE2, NSMCE4A, NUP35, NUP58, NUTM2A, OLA1, OR4C46, OR6C6, OR8A1,
ORC3, OST4, PABIR1, PARL, PBX2, PC, PCNX3, PDCD6IP, PDCL3, PEF1, PEX6, PFAS, PGLS, PGM3, PIGH, PIGL, PIK3CA, PITRM1, PKN2, PLEKHM1, PMM2, PMVK, PNISR, PNKP, POC1A,
POLR1G, POLR3D, POM121, POT1, PPCDC, PPIH, PPP1R1A, PPP1R35, PPP6C, PRCC, PRDM10, PRPF39, PSMG1, PTDSS1, PTK2, PTP4A1, PTP4A2, PTTG1, PXN, QRSL1, RAB10, RAB6A, RAB7A, RABIF, RABL2A,
RANBP1, RANBP3, RAPGEFL1, RBSN, RELA, RFK, RGP1, RHOA, RHOF, RILP, RNH1, RPIA, RPRD1B, RPRD2, RRAGA, RRAGC, RTTN, SAP130, SCG5, SCYL1, SDHAF2, SDHB, SETD2, SETDB1, SHLD2,
SINHCAF, SLC25A28, SLC25A5, SLC35B2, SLC39A10, SLC3A2, SLC4A5, SLC4A7, SLC7A5, SMPD4, SNRPA, SOWAHC, SP1, SPAG5, SSR2, ST6GAL2, STN1, STRIP1, STX4, SYNCRIP, TACC3, TADA2A, TADA3, TAF11, TAF13,
TAF1D, TAF5L, TAF6L, TBC1D10C, TBL1XR1, TEDC1, TEN1, TFAP4, THOC6, TIPARP, TKT, TLN1, TM2D1, TM2D2, TM2D3, TMEM165, TMEM61, TMSB10, TMX2, TNPO1, TOR2A, TOX4, TP63, TPRKB, TRAPPC2L,
TRIM28, TRIT1, TRMT61A, TSC22D2, TSEN34, TSR3, TUBB4B, TUBD1, TUBE1, TWF1, UAP1, UBA6, UBE2H, UBE2V1, UBR5, UFL1, UMPS, UNC50, UQCR11, USE1, USP18, UXS1, VCL, VEZT, VMA21,
VPS16, VPS29, VPS36, VPS45, VPS4A, VPS4B, VPS52, VPS53, VPS54, VTI1B, WDR26, WDR4, WDR73, WWTR1, XPO4, YAP1, YEATS2, ZBTB39, ZC3H13, ZDHHC11, ZFP36L1, ZFX, ZNF217, ZNF593, ZNF622,
ZNF687, ZNRD2
